GO term: embryonic body morphogenesis
Species: Bos taurus
Database: Gene Ontology annotations
Description: The process in which the anatomical structures of the embryonic soma are generated and organized.
Identifier: GO:0010172
Parent terms: is a body morphogenesis; is a embryonic morphogenesis
Aspect: biological process
Evidence codes: IEA electronic annotation

Genes annotated directly (1):
- ZNF281 (zinc finger protein 281): involved in, IEA
